icosanoid metabolic process
Gallus gallus, Gene Ontology annotations

The chemical reactions and pathways involving icosanoids, any of a group of C20 polyunsaturated fatty acids.

Identifier: GO:0006690
Synonyms: eicosanoid metabolic process; eicosanoid metabolism; icosanoid metabolism
Parent terms: is a carboxylic acid metabolic process
Child terms with annotated genes: leukotriene metabolic process (11); prostanoid metabolic process (14); arachidonate metabolic process (19); lipoxygenase pathway (4); icosanoid biosynthetic process (16)
Aspect: biological process
Evidence codes: IEA electronic annotation

Genes annotated directly (2):
- DAGLB (diacylglycerol lipase beta): involved in, IEA
- TBXAS1 (thromboxane A synthase 1): involved in, IEA

Further genes annotated to more specific terms (33):
- ACOX1 (acyl-CoA oxidase 1)
- ALOX15B (arachidonate 15-lipoxygenase, type B)
- ALOX5 (arachidonate 5-lipoxygenase)
- ALOX5AP (arachidonate 5-lipoxygenase activating protein)
- CD74 (CD74 molecule)
- CYP1B1 (cytochrome P450 family 1 subfamily B member 1)
- CYP2C18 (cytochrome P450 family 2 subfamily C member 18)
- CYP2C18L (cytochrome P450 2C18 like)
- CYP2C23a (cytochrome P450, family 2, subfamily C, polypeptide 23a)
- CYP2C23b (cytochrome P450 family 2 subfamily C member 23b)
- CYP2U1 (cytochrome P450 family 2 subfamily U member 1)
- DAGLA (diacylglycerol lipase alpha)
- DPEP1 (dipeptidase 1)
- DPEP2 (dipeptidase 2)
- EPHX1L (epoxide hydrolase 1 like)
- GGT5 (gamma-glutamyltransferase 5)
- GPX1 (glutathione peroxidase 1)
- GPX4 (glutathione peroxidase 4)
- HPGDS (hematopoietic prostaglandin D synthase)
- LTA4H (leukotriene A4 hydrolase)
- LTC4S (leukotriene C4 synthase)
- LTC4SL (leukotriene C4 synthase)
- MGLL (monoglyceride lipase)
- MGST2 (microsomal glutathione S-transferase 2)
- MGST3 (microsomal glutathione S-transferase 3)
- MIF (macrophage migration inhibitory factor)
- PLA2G10 (phospholipase A2 group X)
- PLA2G4A (phospholipase A2 group IVA)
- PTGES2 (prostaglandin E synthase 2)
- PTGES3 (prostaglandin E synthase 3)
- PTGR2 (prostaglandin reductase 2)
- PTGS1 (prostaglandin-endoperoxide synthase 1 (prostaglandin G/H synthase and cyclooxygenase))
- PTGS2 (prostaglandin-endoperoxide synthase 2)
